Organism: Homo sapiens
Source: ChEA3 tissue library, lymphatic
Content: genes co-expressed with the factor in samples of this tissue

Co-expressed genes (300):
ZNF700, CLK4, PNISR, TTC14, NKTR, ORMDL1, ZNF655, MFSD8, ERMN, PPWD1, RSRP1, N4BP2L2, ZNF600, PHF11, SRSF11, PRPF39, INTS6L, TRIM22, SF3B1, METTL3, GOLGA8B, ANAPC4, IKBKB, THOC1, IRAK4,
ZNF37BP, ZNF548, RBM39, CLK1, MTRF1, GOLGA2P5, ARGLU1, TRAF3IP3, ANKRD10, ZNF266, EMB, AHSA2P, RABL2A, FNBP4, ZNF671, TRMT13, ZMYM6, PARVG, RP11-488L18.4, ANKRD49, OGT, NDUFAF7, ZNF211, CH507-9B2.9, CREBZF,
PARP15, CARD8, PGBD2, BTN3A3, ZCCHC8, ZBED5, RBM6, OGA, RP4-635E18.9, N4BP2L1, SETDB2, PPIL2, MITD1, VAMP4, ZMAT1, RBM26, OFD1, DYNLT2, NPIPB5, FCHSD1, ZBP1, LUC7L, CCNT2, POLG2, SP140L,
USP15, JAK3, TUBGCP6, NLRC3, GVINP1, MRE11, ARHGAP45, HEMK1, ZNF333, SECISBP2, RCOR3, ZDHHC6, RP11-278C7.1, ARHGEF1, ENTPD4, UBA7, WDR33, WDR73, CEPT1, SPG11, C2CD5, CCDC88C, TRAF5, ANO9, ZNF226,
MSL3, ADPGK, DMTF1, HSPBAP1, SUPT7L, PRPF38B, LUC7L3, MTERF4, TNFAIP8, UBAP1L, C8orf44, TIA1, TBC1D10C, NLRC5, BTAF1, ERCC5, NLRP1, DDX5, ALG13, BTN3A1, HNRNPH1, POC5, ANGEL2, DOCK8, S100PBP,
ERMARD, ZNF33A, MICAL1, NADSYN1, IL15, LDHAL6CP, IL16, DEF6, CYBC1, CYTH1, TTC13, RABL2B, PRORSD1P, DNHD1, DNAH1, SFI1, CGGBP1, RWDD3, NSUN5P1, OR52N4, SAXO6, GORAB, CLK3, RNFT1, VPS36,
RNPC3, NHLRC3, DENND1C, STX16, ALG6, ZNF707, CASP8, RASA2, ZNF84, NR2C1, TMC6, ZBTB40, RBL2, INPP5D, AGER, GSAP, FGD3, PLCB2, SFSWAP, EVL, VAMP1, ORC2, RESF1, CCDC39, MAU2,
ABCA7, CENATAC, NAA16, PSD4, EXOG, EML4, CDK5RAP1, UBE4A, POLI, CLEC2D, ZNF195, PMS1, OSGEP, MON2, RP11-407P18.1, FAM111A, CHKB, ATM, GOLGA8A, ALOX12, ST3GAL5, CDK11A, DENND4B, ZNF138, CNTRL,
ELMOD3, CPSF6, ZBTB14, CC2D1B, ZNF7, TRIM52, GRIPAP1, CAPS, SETD4, NGLY1, KDM4C, SRSF5, IKZF5, AMPD3, TMC8, AKNA, LRRC39, TRANK1, YJU2B, MYSM1, ITSN2, DDHD1, ZNF12, PPP4R3A, RP3-395C13.1,
UNC13D, ZNF83, EZH1, PDE7A, MAN2B2, ZNF558, PYHIN1, MTHFSD, GOLGA6L9, ZNF317, APBA3, RHD, TOP3B, CARF, SYTL1, RP11-995C19.2, SLFN14, LIMD2, ARHGAP27, CMTR1, HLA-F, FANCL, SREK1, TCHP, ZNF354A,
ABCA11P, NPIPB9, JMJD7-PLA2G4B, CEP44, CAPRIN2, ANKMY1, MTX3, ZKSCAN8, ZNF276, WASH2P, HPS4, PRPF3, FAM76B, RP11-147I3.1, TRA2A, ARHGAP4, PHYKPL, VCPKMT, CWC25, RP11-798G7.4, SEPTIN6, NOL8, CYTH4, RP11-835E18.4, TMEM116,
XAF1, ARHGAP30, OSBPL7, ADCY7, DGLUCY, PLA2G6, ZNF836, POLM, NEMF, ZFC3H1, HCG4P11, ZBTB26, TRIM60P18, TIGD7, SLAMF6, HERC4, SIRT7, TBC1D3L, HSD17B7P2, TCEANC, KAT2B, CCDC88B, CERS5, RNF19A, PTPRC

Transcription factor: ZNF224 (zinc finger protein 224)
